Defective CYP1B1 causes Glaucoma
Homo sapiens, Harmonizome dataset Reactome Pathways 2014

Set type: pathway

Genes (78):
CYP1A1, CYP2J2, FDX1, CYP2F1, CYP2C18, ADH7, CYP21A2, CYP1B1, ADH1C, CYP2E1, CYP2C9, CYP51A1, ACSS2, SMOX, CYP2A7, CYP4F2, ADH4, CYP3A7, CYP2C19, FMO3, CYP4F22, CYP4B1, CYP2S1, CYP2C8, POMC,
ADH1A, PTGIS, RXRA, ALDH1A1, CYP27B1, CYP11B2, CYP26A1, CYP8B1, CYP1A2, CYP11B1, CYP4F11, CYP4A22, FMO2, CYP39A1, CYP4F12, CYP19A1, NCOA2, CYP4F8, PAOX, ALDH2, CYP26B1, CYP4F3, CYP27A1, CYP11A1, CYP3A43,
ADH6, PTGS1, CYP3A4, CYP7A1, CYP26C1, CYP2U1, NCOA1, CYP3A5, CYP2R1, CYP2D6, CYP17A1, CYP2W1, NR1H4, CYP2A13, CYP7B1, ACSS1, CYP2A6, CYP24A1, CYP46A1, CYP4A11, CYP2B6, FMO1, ADH1B, FDX2, MAOB,
FDXR, TBXAS1, MAOA
